GDP-mannose metabolic process
Drosophila melanogaster, Gene Ontology annotations

The chemical reactions and pathways involving GDP-mannose, a substance composed of mannose in glycosidic linkage with guanosine diphosphate.

Identifier: GO:0019673
Synonyms: GDP-mannose metabolism
Parent terms: is a nucleotide-sugar metabolic process
Child terms with annotated genes: GDP-mannose biosynthetic process (5); 'de novo' GDP-L-fucose biosynthetic process (2)
Aspect: biological process
Evidence codes: IEA electronic annotation

Genes annotated directly (1):
- Gmd (GDP-mannose 4,6-dehydratase): involved in, IEA

Further genes annotated to more specific terms (6):
Gmer, Gmppa, Gmppb, Hex-A, Mpi, Pmm2
